# integral component of Golgi membrane (GO:0030173)

Organism: Caenorhabditis elegans
Source: WormEnrichr library GO Cellular Component 2018
Set type: genes annotated to a Gene Ontology cellular component

Genes (32):
- srf-3 (UDP-galactose/UDP-N-acetylglucosamine transporter srf-3)
- hut-1 (UAA transporter)
- pst-2 (Adenosine 3'-phospho 5'-phosphosulfate transporter 2)
- nstp-2 (UDP-xylose and UDP-N-acetylglucosamine transporter)
- T03F1.12 (Protein SYS1 homolog)
- unc-50 (Protein unc-50)
- W02F12.2 (Alkaline ceramidase)
- T10H10.2 (Sulfhydryl oxidase)
- nstp-5 (UDP-galactose transporter)
- W09G3.8 (Immediate early response 3-interacting protein 1)
- nstp-6 (Nucleotide Sugar TransPorter family)
- yif-1 (Protein YIF1)
- sms-3 (Putative phosphatidylcholine:ceramide cholinephosphotransferase 3;Sphingomyelin synthase-like domain-containing protein)
- ugtp-1 (UDP-galactose translocator 1)
- F35G2.1 (Sulfhydryl oxidase)
- maa-1 (ACB domain-containing protein)
- sms-2 (Phosphatidylcholine:ceramide cholinephosphotransferase 2)
- nstp-7 (Nucleotide Sugar TransPorter family)
- rer-1 (Protein RER1 homolog)
- ergi-3 (Endoplasmic reticulum-Golgi intermediate compartment protein 3)
- C34D4.4 (putative Golgi apparatus membrane protein-like protein C34D4.4)
- nstp-4 (UDP-N-acetylglucosamine/UDP-N-acetylgalactosaminetransporter nstp-4)
- F53B1.2 (Sphingomyelin synthase-related 1)
- pst-1 (Adenosine 3'-phospho 5'-phosphosulfate transporter 1)
- sms-1 (Phosphatidylcholine:ceramide cholinephosphotransferase 1)
- nstp-3 (UDP-galactose transporter)
- nstp-8 (Nucleotide Sugar TransPorter family)
- F47B7.2 (Sulfhydryl oxidase)
- mig-23 (Nucleoside-diphosphatase mig-23)
- nstp-1 (UAA transporter)
- sms-5 (Sphingomyelin synthase-related 2)
- ergi-2 (Endoplasmic reticulum-Golgi intermediate compartment protein 2)
